# ZBTB21 (zinc finger and BTB domain containing 21)

Organism: Homo sapiens
Source: TFLink, small- and large-scale evidence

Targets (1899):
AARS2, AARSD1, AASDH, AASDHPPT, AASS, ABCA8, ABCC10, ABCE1, ABHD16A, ABHD2, ABI3BP, ABITRAM, ACAD9, ACADSB, ACAP3, ACAT2, ACBD5, ACBD6, ACER3, ACHE, ACO2, ACOT7, ACOT9, ACOX3, ACP2,
ACTBL2, ACTMAP, ACTR1B, ADAMTS1, ADAMTS6, ADAMTSL5, ADAP2, ADAT1, ADNP2, ADO, ADRA1A, AGFG2, AGPAT4, AHCYL1, AHI1, AHSA2P, AIG1, AIMP2, AKR1D1, AKT1S1, ALDH1A2, ALG1, ALG13, AMN1, AMZ2,
ANAPC10, ANAPC15, ANAPC2, ANK2, ANKRD11, ANKRD13C, ANKRD17, ANKRD24, ANKRD37, ANKS1B, ANO8, AOPEP, AP1G1, AP1G2, AP1S2, AP2B1, APBA3, APBB2, APBB3, APOLD1, APTX, ARAP1, ARB2A, AREL1, ARF4,
ARFGEF2, ARFIP1, ARFIP2, ARG2, ARHGAP1, ARHGAP11B, ARHGAP24, ARHGAP26, ARHGEF12, ARID2, ARIH1, ARIH2, ARL14EPL, ARL4A, ARL4D, ARL5B, ARMC5, ARMCX3, ARNT, ARPP19, ARRDC5, ARV1, ARVCF, ASCC1, ASGR1,
ASH2L, ASXL3, ATAD2, ATAD3A, ATAD3B, ATF3, ATF4, ATF6, ATG16L1, ATG7, ATL2, ATN1, ATOSA, ATP1B3, ATP2B1, ATP2C1, ATP5ME, ATP6V0C, ATP6V1E2, ATP9B, ATPAF1, ATR, ATRX, ATXN7L1, AURKA,
AVPI1, AXL, B3GAT3, B4GALT6, B4GAT1, BACH2, BAP18, BARHL2, BAZ2A, BBC3, BBS7, BCAR3, BCAS2, BCL11A, BCL11B, BCL2L13, BCL6, BDKRB2, BDP1, BECN1, BEST1, BET1, BEX1, BEX2, BEX3,
BEX4, BIK, BIN3, BIRC2, BLOC1S1, BLTP1, BMF, BMS1, BNC2, BNIP3L, BOD1L1, BOLA1, BRAF, BRCA1, BRD2, BRF2, BRK1, BRWD1, BTBD7, BTBD9, BTG1, BUD31, BYSL, C11orf65, C12orf43,
C12orf60, C19orf47, C1D, C1GALT1C1, C1orf185, C1orf74, C22orf31, C22orf46P, C2CD3, C2CD4C, C2CD5, C2orf92, C3orf38, C4orf33, C5orf15, C6orf52, C9orf72, CA12, CABP1, CACNB2, CACNG2, CACYBP, CALM1, CALM2, CALM3,
CAMK2N1, CAMLG, CAMSAP2, CAMTA2, CAPNS1, CAPS2, CAPZA1, CAPZA2, CARM1, CARNMT1, CASC3, CASP9, CBFA2T2, CBR3, CBX4, CBX8, CCAR2, CCDC15, CCDC157, CCDC169, CCDC174, CCDC192, CCDC25, CCDC47, CCDC59,
CCDC77, CCDC86, CCDC9, CCIN, CCL4, CCN1, CCN3, CCND2, CCNH, CCNI, CCNL1, CCNT1, CCT2, CCT6B, CCT8, CD2AP, CD2BP2, CD55, CD63, CDADC1, CDC14B, CDC26, CDC42, CDC42BPA, CDC42EP1,
CDC42EP4, CDC42SE1, CDC45, CDC5L, CDCA2, CDCA5, CDHR3, CDIP1, CDIPT, CDK11A, CDK11B, CDK20, CDK2AP2, CDK5, CDV3, CEBPZ, CELF6, CENPE, CENPK, CENPP, CENPU, CENPW, CEP15, CEP295NL, CEP44,
CEP57, CFAP119, CFAP20, CFAP206, CFAP61, CFAP68, CFAP96, CFDP1, CGA, CGGBP1, CGN, CHAF1A, CHD2, CHEK1, CHEK2, CHFR, CHGB, CHMP1B, CHMP2A, CHP1, CHPF, CIAO3, CIB1, CIC, CIMAP1C,
CIRSR, CKS2, CLASP2, CLCN3, CLCN6, CLDN6, CLDND1, CLIC1, CLIP1, CLK1, CLP1, CLPP, CLPTM1, CLSTN3, CMSS1, CMTR1, CMTR2, CNDP2, CNIH3, CNN1, CNOT2, CNTROB, COG3, COL4A5, COL4A6,
COL6A2, COLGALT1, COPA, COPE, COPS2, COPS7A, COQ10A, COQ4, COQ5, COQ7, COQ8A, CORO1C, COX10, COX18, COX4I1, COX7A2, COXFA4L2, CP, CPEB1, CPEB3, CPNE1, CREB1, CREB3L2, CREB5, CREM,
CRIPAK, CRNKL1, CRTC2, CRY2, CSF1, CSNK1D, CSNK1G2, CSNK2A2, CSTF1, CSTF2T, CSTF3, CTC1, CTDNEP1, CTDP1, CTDSPL2, CTNNA1, CTNNAL1, CTNNB1, CTR9, CTU2, CUL7, CUX1, CWC22, CWC25, CXCL2,
CXorf38, CYB5D2, CYCS, CYP26B1, CYP4V2, CYP4X1, CYSTM1, CYTH1, CZIB, DAPK1, DAXX, DAZAP2, DCAF11, DCAF13, DCPH1, DCTN2, DCTN3, DCTN4, DCUN1D3, DDX10, DDX18, DDX19A, DDX19B, DDX27, DDX42,
DDX49, DDX51, DEDD2, DENND2B, DENND4A, DENND4B, DENND5A, DEPDC4, DESI1, DGUOK, DHDDS, DHRS1, DHX29, DHX33, DHX36, DHX40, DISC1, DLD, DLEU1, DLG4, DLX6, DMAC2, DMAC2L, DMAP1, DMGDH,
DNAAF10, DNAI1, DNAJB11, DNAJB2, DNAJB6, DNAJC14, DNAJC18, DNAJC27, DNMT1, DNTTIP1, DNTTIP2, DOCK4, DOK1, DPEP2NB, DPP8, DPP9, DRC2, DRC8, DSE, DSN1, DSTYK, DTX4, DUS2, DUS3L, DUSP1,
DUSP3, DXO, DYNC1I2, DYNC2I2, DYNLT3, DZIP1L, E4F1, EAPP, EARS2, ECD, ECE1, EDC3, EEF2, EEFSEC, EFCAB14, EFCAB7, EFHB, EFHD2, EGR2, EGR3, EGR4, EHD4, EHHADH, EIF1, EIF1AX,
EIF2A, EIF2AK3, EIF2B1, EIF3H, EIF3I, EIF3K, EIF4A1, EIF4G2, EIF6, ELF1, ELK4, ELL2, ELOVL5, ELOVL7, ELP1, ELP5, EMC10, EMC3, EMC8, EMD, EMX2, ENAH, ENSA, EPB41, EPB41L3,
EPHA2, EPM2AIP1, EPS8, ERC1, ERCC5, ERG28, ERGIC2, ERH, ERI2, ERLIN2, ESS2, ESYT1, ESYT2, ETF1, ETFBKMT, ETS2, ETV2, ETV3, ETV4, EXD1, EXO1, EXO5, EXOSC2, EXOSC4, EXTL3,
FAAP20, FADS1, FAHD2A, FAM117A, FAM131A, FAM149B1, FAM174A, FAM177A1, FAM186A, FAM20B, FAM228B, FAM241B, FAM53C, FAM76A, FAM76B, FANCC, FANCD2, FANK1, FASTKD4, FBXL18, FBXL9P, FBXO16, FBXO24, FBXO27, FBXO31,
FBXO34, FBXO8, FBXW2, FCF1, FDXACB1, FEM1A, FERRY3, FES, FEZF2, FGD6, FHL1, FIBP, FILIP1, FKBP15, FKBP1A, FKBP7, FKBPL, FLRT3, FMO4, FN1, FOSB, FOSL2, FOXA1, FOXB1, FOXD3,
FOXO3, FOXQ1, FOXRED1, FRA10AC1, FRAT1, FRMD4B, FRMD5, FRS3, FXYD2, FXYD3, FYRD1, FYTTD1, FZR1, G3BP2, GABARAP, GABARAPL1, GABARAPL2, GABPB2, GALE, GALK2, GALNT11, GALNTL5, GAPDH, GAPDHS, GAR1,
GARIN5A, GATC, GBA1, GCC2, GDF9, GDPGP1, GEM, GEMIN8, GET4, GFI1B, GFOD1, GGA1, GGT1, GHITM, GIN1, GINS3, GIT2, GLA, GLG1, GLI3, GLOD4, GLRX3, GLYCTK, GLYR1, GMPR2,
GNAI3, GNAS, GNB2, GNG7, GNL1, GNL2, GNL3, GOLGA2, GOLGA3, GOLPH3, GOSR1, GPAM, GPBP1, GPR107, GPR19, GPR85, GPRC5A, GPS2, GRAMD1A, GRHL3, GSC, GSTCD, GTF2B, GTF2F1, GTF2H3,
GTPBP10, GTPBP2, GTPBP3, GTPBP4, GTPBP8, GUCD1, GUF1, GUK1, GZF1, GZMB, H2AC11, H2AC12, H2AC6, H2BC12, H2BC15, H3-3A, H3C1, H4C1, HACD1, HADH, HAND2, HAPLN2, HAT1, HAUS2, HAUS5,
HAX1, HBP1, HDAC10, HDAC2, HDAC6, HDAC7, HDX, HECA, HERPUD2, HES4, HEXA, HEXIM1, HIF1AN, HINT3, HIPK1, HIRIP3, HIVEP3, HLA-DQA1, HM13, HMBOX1, HMG20A, HMGB1, HMGCR, HMGN1, HNRNPA3,
HNRNPD, HNRNPH2, HOMER1, HOXB5, HOXB6, HOXB9, HOXC10, HOXC5, HPS4, HSF1, HSPA4, HSPA9, HSPBAP1, HSPBP1, HSPD1, HSPE1, HSPE1-MOB4, HSPH1, HTD2, HYAL3, ICE1, ID1, IDH3B, IDH3G, IDI1,
IER2, IFRD1, IFT172, IFT20, IFT57, IFT74, IGF1, IGF1R, IGF2BP3, IGFL4, IGHV3-73, IGSF3, IK, IKBKB, IKZF5, IL4R, ILF2, ILF3, ILRUN, IMPDH2, ING3, ING4, INHBA, INHBE, INO80,
INO80E, INPP5A, INTS12, INTS9, IQGAP2, IRF2BP1, IRF9, ISCA1, ISG15, ISG20, ISG20L2, ISL2, ISLR2, ITFG2, ITGA7, ITGB3BP, ITPRIP, IWS1, IZUMO1, JADE2, JARID2, JMJD1C, JMJD4, JMY, JOSD1,
JOSD2, KAT5, KAT6A, KAT7, KATNB1, KBTBD3, KBTBD4, KBTBD7, KBTBD8, KCNB1, KCNC3, KCNK1, KCTD10, KCTD2, KCTD5, KCTD8, KCTD9, KDM1A, KDM1B, KDM2B, KDM3A, KDM5A, KDM6A, KDM6B, KIAA0319,
KIAA0513, KIAA1143, KIAA1217, KICS2, KIF15, KIF18A, KIF2C, KIF9, KIFC1, KLC1, KLC4, KLHDC10, KLHDC2, KLHDC9, KLHL18, KLHL20, KLHL21, KLHL32, KMT5C, KNL1, KPNA2, KPNB1, KRABD3, KRT17, KRT75,
KYAT1, LAMP1, LAPTM4A, LAPTM4B, LARP7, LARS1, LCMT2, LCP1, LDAH, LDHA, LDLR, LEKR1, LENG8, LETM2, LGI4, LGR5, LIAS, LIN7C, LINC03040, LIPT1, LMBR1L, LMF2, LMNA, LMNB1, LMTK2,
LNPK, LOC730098, LOXL3, LPP, LRCH4, LRFN4, LRIF1, LRP11, LRP2BP, LRP6, LRRC57, LRRC59, LRRC63, LRRC8A, LRRC9, LRRCC1, LRRTM2, LRTOMT, LSG1, LSM10, LSM2, LSMEM1, LTAP1, LTN1, LTV1,
LUC7L, LY6K, LYAR, LYRM1, LYSET, LYSMD2, LYST, MACF1, MACO1, MAFF, MAFK, MAGOH, MAGOHB, MAGT1, MAOA, MAP1LC3B, MAP2K1, MAP2K5, MAP3K11, MAP3K12, MAP3K13, MAP3K7, MAP4K1, MAPDA, MAPK8IP3,
MAPK9, MAPKAPK5, MAPRE2, MARCHF4, MARCHF5, MARCOL, MASTL, MATCAP1, MAZ, MBIP, MCF2L, MCM10, MCOLN1, MCTS1, MDN1, MDP1, MED14, MED18, MED20, MED21, MED24, MED26, MED29, MED30, MEF2C,
METTL15, METTL25, METTL25B, METTL2B, METTL4, MEX3B, MFAP1, MFHAS1, MFN2, MGME1, MGRN1, MIB2, MICAL2, MICALL1, MIMS1, MIR9-1HG, MLF1, MLH1, MLXIP, MMP16, MMP24OS, MNT, MOAP1, MORC2, MORN3,
MPHOSPH9, MPZL3, MRM3, MRPL1, MRPL13, MRPL2, MRPL33, MRPL39, MRPL4, MRPL47, MRPL54, MRPL55, MRPS15, MRPS30, MRRF, MSANTD3, MSI2, MSL1, MTBP, MTCH2, MTF2, MTFMT, MTHFD2, MTHFR, MTMR9,
MTO1, MTREX, MTRFR, MTTP, MTURN, MTUS1, MUL1, MVK, MYH9, MYL12A, MYL5, MYL6, MYO3A, MYOCD, MZF1, NAA80, NAF1, NAGPA, NANS, NARS2, NAT14, NBEAL1, NCAM1, NCAPH2, NCBP2,
NCBP2AS2, NCOA7, NCOR2, NCSTN, NDC80, NDEL1, NDUFA2, NDUFA7, NDUFAF7, NDUFB5, NDUFB6, NDUFB8, NDUFS3, NDUFS5, NDUFV2, NECAP1, NEDD1, NEDD8, NEDD8-MDP1, NELFA, NELFE, NF1, NFATC4, NFKB2, NFU1,
NFYC, NICN1, NKRF, NLRX1, NME1, NME2, NME5, NOAZFP, NOC4L, NOL6, NOL8, NOP10, NOP53, NOP58, NOP9, NOSIP, NOTCH2NLA, NPAS3, NR1H2, NR1H3, NR2C1, NR2E1, NR2F6, NR4A1, NR4A3,
NR6A1, NRBF2, NRBP1, NSL1, NSMCE1, NSMCE2, NSMCE3, NSRP1, NSUN4, NSUN6, NTAN1, NTF3, NTS, NUBP1, NUBPL, NUCB2, NUDT18, NUDT9, NUF2, NUFIP2, NUMA1, NUP107, NUP133, NUP153, NUP214,
NUP42, NUP98, NUS1, NUTM1, NXN, NYAP1, OCIAD1, ODF2L, OGDH, OGDHL, OPA3, ORC1, ORMDL3, OSBP, OSTM1, OXCT1, OXSR1, P3H3, PABIR3, PABPC1, PABPN1, PACRGL, PAFAH1B2, PAFAH2, PAK1,
PAK1IP1, PAK6, PAM, PAOX, PARK7, PARL, PARP2, PBRM1, PCBP1, PCBP2, PCGF3, PCK1, PCNP, PCNX3, PCSK1, PCSK2, PCSK6, PDAP1, PDCD7, PDE12, PDE4A, PDE4D, PDE4DIP, PDE7A, PDE7B,
PDE8A, PDE8B, PDHA1, PDK1, PDPR, PDS5A, PDZD8, PEAK1, PEF1, PELI2, PEMT, PER1, PES1, PEX11G, PEX6, PFAS, PFKFB2, PGAP2, PHC3, PHF1, PHF12, PHF20, PHF21A, PHF3, PHF5A,
PHLPP1, PICALM, PICK1, PIGA, PIK3CA, PIK3R4, PINX1, PIP5KL1, PITPNM2, PITX2, PKDCC, PKIB, PKM, PLAA, PLAT, PLBD2, PLCD3, PLCL2, PLD3, PLEKHA5, PLEKHG1, PLEKHH3, PLEKHM1, PLPP7, PMEPA1,
PMS2, PMVK, PNN, PNO1, PNPLA6, PNRC1, POC1B, POC1B-GALNT4, POFUT2, POGLUT1, POGZ, POLDIP2, POLG, POLR1F, POLR1H, POLR2A, POLR2K, POLR2M, POLR3B, POM121, POP4, PPAN, PPFIA3, PPIG, PPIL4,
PPIP5K2, PPM1A, PPM1K, PPME1, PPP1R11, PPP1R12C, PPP1R15A, PPP1R15B, PPP2CA, PPP2CB, PPP2R3B, PPP2R5C, PPP3R1, PPP4C, PPP6R1, PPTC7, PRC1, PRDM10, PRICKLE4, PRKAG2, PRKCE, PRKG1, PRMT2, PRMT5, PRMT9,
PRPF38A, PRPF4, PRPF6, PRPSAP1, PRR3, PRRC2A, PRRC2C, PRRG2, PRSS16, PRSS23, PRSS27, PSD3, PSENEN, PSKH1, PSMD3, PSTK, PTCH1, PTGS2, PTOV1, PTPN23, PTPRN, PTRH1, PUM3, PURB, QSER1,
R3HDM2, RAB11A, RAB11B, RAB1A, RAB21, RAB2B, RAB30, RAB5A, RAB5IF, RAB6A, RAB7A, RABGEF1, RACGAP1, RAD18, RAD23A, RAD51AP1, RAD51C, RAD52, RAET1G, RALGAPA1, RANBP2, RAPGEF6, RARA, RARB, RASSF2,
RBBP5, RBFOX2, RBKS, RBM12, RBM18, RBM22, RBM28, RBM3, RBM42, RBMS2, RCAN1, RCAN2, RCBTB2, RCHY1, RDH13, RECQL5, RELB, RERE, REV3L, REXO4, RFC1, RFC2, RFC3, RFTN1, RFX1,
RGS20, RGS5, RHBDF2, RHCE, RHEB, RHOJ, RHOQ, RIC8B, RIMKLB, RING1, RLF, RLIM, RMDN3, RMND1, RND1, RND2, RNF138, RNF139, RNF150, RNF166, RNF168, RNF187, RNF220, RNF40, RNF43,
RNF44, RNF7, RNMT, RNPS1, RO60, RP9, RPF2, RPGR, RPL13A, RPL15, RPL18, RPL21, RPL23, RPL24, RPL27, RPL3, RPL31, RPL34, RPL36, RPL38, RPL5, RPL8, RPL9, RPLP0, RPN1,
RPP14, RPRD1A, RPS11, RPS13, RPS14, RPS2, RPS21, RPS25, RPS26, RPS27, RPS28, RPS29, RPS7, RRAS, RRM1, RRM2B, RRP1, RRP12, RSPH1, RTEL1, RTEL1-TNFRSF6B, RTF2, RTL8A, RUBCN, RUNDC3A,
RUVBL1, RUVBL2, S100A2, S1PR2, SAP30BP, SAR1A, SBK1, SCAF1, SCFD1, SCLT1, SCML1, SCN1B, SCN3B, SCRN3, SCYL2, SDR39U1, SEC14L1, SEC22B, SEC24A, SEC61A1, SECISBP2, SELENOK, SELENOP, SEMA6A, SENP6,
SERINC3, SERP1, SERTAD4, SESN1, SETD7, SETD9, SF1, SF3A1, SF3A3, SF3B5, SF3B6, SGIP1, SGO1, SGTA, SH2B1, SH2D2A, SH3BP5L, SH3GL2, SHANK2, SHISA5, SIAH1, SIDT2, SIRAL2, SIRT6, SIVA1,
SKIC2, SKIL, SKOR2, SLC19A2, SLC22A11, SLC22A17, SLC25A26, SLC25A3, SLC25A32, SLC25A33, SLC25A36, SLC25A37, SLC25A53, SLC29A1, SLC30A5, SLC30A9, SLC31A1, SLC35A4, SLC35B1, SLC35D4, SLC35E1, SLC35H1, SLC38A6, SLC39A3, SLC39A9,
SLC49A4, SLC4A1AP, SLC6A12, SLC6A15, SLC71A2, SLC71A3P, SLC8A2, SLC9A1, SLC9A6, SLC9A8, SLC9B1, SMAD1, SMAP2, SMARCA5, SMARCAD1, SMARCD2, SMCHD1, SMG5, SMG6, SMG7, SMG8, SMPD1, SMU1, SNAP25, SNAP47,
SNAPC5, SND1, SNRPA, SNRPD3, SNRPE, SNU13, SNX2, SNX33, SNX5, SOCS1, SOD1, SOD2, SOHLH2, SOX7, SPAG4, SPAG6, SPAG9, SPART, SPATA2, SPATA6, SPATA7, SPHK2, SPINT2, SPIRE1, SPRED2,
SPRYD4, SPSB4, SPTAN1, SPTY2D1, SQSTM1, SRCIN1, SREBF2, SRFBP1, SRP54, SRP72, SRPRA, SRRD, SRRM1, SRSF3, SRSF5, SS18L2, SSNA1, SSR4, ST13, ST7, ST7L, STARD10, STARD3NL, STAT3, STAT6,
STEEP1, STK38L, STK40, STMN3, STMN4, STRA6, STRAP, STX12, STX4, STX6, STXBP3, SULT2B1, SULT4A1, SUPT7L, SUSD1, SWI5, SYAP1, SYCP2L, SYN1, SYNPO2, SYTL2, TADA1, TAF10, TAF11, TAF13,
TAF4B, TARBP2, TARS2, TATDN3, TAX1BP1, TBC1D15, TBC1D16, TBC1D17, TBC1D22A, TBC1D25, TBC1D32, TBCCD1, TBL1X, TBL3, TBPL1, TCEANC, TCF3, TCIM, TCTN3, TEAD1, TEX14, TFCP2, TFE3, TFRC, TGFB1,
TGFB3, THADA, THAP3, THAP6, THAP8, THOC1, THOC5, THRAP3, THUMPD1, TIGD4, TIMM10B, TIMM17A, TIPIN, TIPRL, TJP1, TLCD5, TLK2, TM2D1, TM9SF4, TMBIM1, TMBIM4, TMEM121B, TMEM126A, TMEM127, TMEM128,
TMEM144, TMEM147, TMEM165, TMEM198, TMEM208, TMEM222, TMEM234, TMEM248, TMEM255A, TMEM259, TMEM260, TMEM42, TMEM79, TMEM9, TMF1, TMOD1, TMTC4, TMUB1, TMUB2, TNFAIP1, TNFRSF10B, TNFRSF19, TNKS, TNPO2, TOM1,
TOMM22, TOP3B, TOR1AIP1, TOX4, TP53BP1, TP53INP2, TPM3, TPM4, TPMT, TPT1, TRA2A, TRAF3IP2, TRAJ7, TRAPPC1, TRAPPC2, TRAPPC2B, TRAPPC4, TRBV13, TRIAP1, TRIB1, TRIM15, TRIM28, TRIM39, TRIM4, TRIP6,
TRMT10A, TRMT10C, TRMT44, TRMT5, TRPC4AP, TRUB2, TSC1, TSC22D1, TSC22D3, TSC22D4, TSG101, TSGA10, TSHZ2, TSKU, TSLIG2, TSLIG3B, TSPAN31, TSPYL4, TSSC4, TTC1, TTC13, TTC16, TTC19, TTC4, TTC6,
TTLL5, TUBA1A, TUBA1C, TUBGCP6, TUFM, TUT1, TXLNB, TXN2, TXNL1, TXNRD1, TYW2, TZMP1, U2AF1L4, UBA52, UBAC1, UBAP1, UBAP2L, UBB, UBC, UBE2A, UBE2H, UBE2Q1, UBE2S, UBE2V1, UBE2V2,
UBE3B, UBE4A, UBFD1, UBN1, UBQLN1, UBR1, UBR4, UBXN8, UCHL5, UFD1, UFSP2, UHRF1, ULBP1, ULBP2, UMPS, UNC79, UQCC4, UQCRB, UQCRC2, UQCRQ, USP11, USP16, USP19, USP2, USP30,
USP36, USP48, USPL1, UTP14A, UTP23, UTP4, UVSSA, VANGL1, VCPKMT, VEZT, VGF, VIM, VMA12, VMP1, VPS18, VPS37B, VPS45, VPS4B, VPS53, VTA1, VWA7, VWA8, WASHC5, WBP1, WBP11,
WBP1L, WDR26, WDR37, WDR55, WDR62, WDR82, WDR83, WDR83OS, WFDC3, WHR1, WIPI1, WNT10A, WNT3, WNT8A, WNT9B, WSB1, WWTR1, XKR6, XPNPEP3, XPO6, XPO7, XRCC2, XRCC6, XRN2, YIPF7,
YJU2B, YME1L1, YPEL4, YTHDC1, YTHDC2, YTHDF3, YWHAZ, ZBED8L, ZBTB10, ZBTB11, ZBTB21, ZBTB22, ZBTB40, ZBTB48, ZBTB49, ZC3H10, ZC3H12C, ZC3H4, ZCCHC24, ZCCHC7, ZCCHC8, ZCCHC9, ZDBF2, ZDHHC4, ZDHHC7,
ZEB2, ZFHX2, ZFP30, ZFP36L1, ZFP92, ZFPL1, ZFYVE27, ZGRF1, ZKSCAN1, ZKSCAN2, ZMPSTE24, ZNF10, ZNF121, ZNF140, ZNF143, ZNF146, ZNF155, ZNF165, ZNF180, ZNF181, ZNF19, ZNF200, ZNF213, ZNF217, ZNF221,
ZNF222, ZNF225, ZNF23, ZNF25, ZNF26, ZNF260, ZNF263, ZNF266, ZNF268, ZNF274, ZNF277, ZNF284, ZNF3, ZNF304, ZNF331, ZNF335, ZNF367, ZNF382, ZNF384, ZNF394, ZNF404, ZNF408, ZNF410, ZNF417, ZNF426,
ZNF438, ZNF460, ZNF490, ZNF501, ZNF529, ZNF540, ZNF543, ZNF547, ZNF548, ZNF549, ZNF555, ZNF561, ZNF562, ZNF565, ZNF571, ZNF574, ZNF580, ZNF581, ZNF585A, ZNF593, ZNF627, ZNF629, ZNF649, ZNF664, ZNF674,
ZNF683, ZNF684, ZNF687, ZNF711, ZNF76, ZNF77, ZNF778, ZNF780A, ZNF780B, ZNF787, ZNF791, ZNF827, ZNF839, ZNF875, ZNF891, ZNRD2, ZPR1, ZSCAN21, ZSCAN23, ZSCAN5A, ZSWIM6, ZSWIM7, ZSWIM8, ZZEF1
